Organism: Homo sapiens
Source: Enrichr library TISSUES Curated 2025
Set type: genes or proteins expressed in a tissue or cell type
Resource: https://tissues.jensenlab.org/Search

Genes (23):
ACADS AGRN ARMS2 ATOH8 ATP1A4 ATP1B1 ATP1B2 BCO1 CD44 CLTB COG2 ENTREP2 FKBP8 FN1 GOLGB1 LRP12 MINDY4 NELFE RAI14 RPE65 SLC24A5 SLC6A6 VCAM1

Gene set: RETINAL PIGMENT EPITHELIUM
